Organism: Homo sapiens
Source: Harmonizome dataset GeneRIF Biological Term Annotations
Set type: biological term
Association: gene-biological term associations from literature-supported statements describing functions of genes
Measurement: association by literature curation

Genes (114):
- ADD2 (adducin 2)
- AKT1 (AKT serine/threonine kinase 1)
- ANKRD28 (ankyrin repeat domain 28)
- ANXA2 (annexin A2)
- APC (APC regulator of Wnt signaling pathway)
- APP (amyloid beta precursor protein)
- ATOH1 (atonal bHLH transcription factor 1)
- ATP2A2 (ATPase sarcoplasmic/endoplasmic reticulum Ca2+ transporting 2)
- AXIN2 (axin 2)
- BACE1 (beta-secretase 1)
- BBS10 (Bardet-Biedl syndrome 10)
- BBS12 (Bardet-Biedl syndrome 12)
- BDNF (brain derived neurotrophic factor)
- BMP2 (bone morphogenetic protein 2)
- BTRC (beta-transducin repeat containing E3 ubiquitin protein ligase)
- CASP3 (caspase 3)
- CCND2 (cyclin D2)
- CDH11 (cadherin 11)
- CDK2 (cyclin dependent kinase 2)
- CDK5 (cyclin dependent kinase 5)
- CDKN1B (cyclin dependent kinase inhibitor 1B)
- CDKN2C (cyclin dependent kinase inhibitor 2C)
- CEBPD (CCAAT enhancer binding protein delta)
- CHUK (component of inhibitor of nuclear factor kappa B kinase complex)
- CLASP2 (cytoplasmic linker associated protein 2)
- CREB1 (cAMP responsive element binding protein 1)
- CRMP1 (collapsin response mediator protein 1)
- CTNNB1 (catenin beta 1)
- CTNND1 (catenin delta 1)
- CTPS1 (CTP synthase 1)
- CXCL8 (C-X-C motif chemokine ligand 8)
- DHFR (dihydrofolate reductase)
- DISC1 (DISC1 scaffold protein)
- DPYSL2 (dihydropyrimidinase like 2)
- DPYSL3 (dihydropyrimidinase like 3)
- DRD2 (dopamine receptor D2)
- EEF2 (eukaryotic translation elongation factor 2)
- EIF2AK2 (eukaryotic translation initiation factor 2 alpha kinase 2)
- EPB41 (erythrocyte membrane protein band 4.1)
- EPM2A (EPM2A glucan phosphatase, laforin)
- ESR1 (estrogen receptor 1)
- EZR (ezrin)
- FBXW7 (F-box and WD repeat domain containing 7)
- FGF14 (fibroblast growth factor 14)
- FOXO3 (forkhead box O3)
- FRAT1 (FRAT regulator of Wnt signaling pathway 1)
- FRAT2 (FRAT regulator of Wnt signaling pathway 2)
- FZD5 (frizzled class receptor 5)
- GSK3A (glycogen synthase kinase 3 alpha)
- GSK3B (glycogen synthase kinase 3 beta)
- HIF1A (hypoxia inducible factor 1 subunit alpha)
- HK2 (hexokinase 2)
- HSPA5 (heat shock protein family A (Hsp70) member 5)
- HSPH1 (heat shock protein family H (Hsp110) member 1)
- HTRA2 (HtrA serine peptidase 2)
- IGF1 (insulin like growth factor 1)
- IGF1R (insulin like growth factor 1 receptor)
- IL10 (interleukin 10)
- IL6 (interleukin 6)
- INS (insulin)
- IRS2 (insulin receptor substrate 2)
- ITGA6 (integrin subunit alpha 6)
- ITGB4 (integrin subunit beta 4)
- JUN (Jun proto-oncogene, AP-1 transcription factor subunit)
- KAT5 (lysine acetyltransferase 5)
- KMT2A (lysine methyltransferase 2A)
- LRP2 (LDL receptor related protein 2)
- LRP5 (LDL receptor related protein 5)
- LRP6 (LDL receptor related protein 6)
- MAPK1 (mitogen-activated protein kinase 1)
- MAPK14 (mitogen-activated protein kinase 14)
- MAPK3 (mitogen-activated protein kinase 3)
- MAPT (microtubule associated protein tau)
- MCL1 (MCL1 apoptosis regulator, BCL2 family member)
- MEIS1 (Meis homeobox 1)
- MIR34A (microRNA 34a)
- MTOR (mechanistic target of rapamycin kinase)
- NDRG1 (N-myc downstream regulated 1)
- NDRG2 (NDRG family member 2)
- NFE2L1 (NFE2 like bZIP transcription factor 1)
- NFE2L2 (NFE2 like bZIP transcription factor 2)
- NFKB1 (nuclear factor kappa B subunit 1)
- NTS (neurotensin)
- PARP1 (poly(ADP-ribose) polymerase 1)
- PAX3 (paired box 3)
- PIK3CA (phosphatidylinositol-4,5-bisphosphate 3-kinase catalytic subunit alpha)
- PIK3CG (phosphatidylinositol-4,5-bisphosphate 3-kinase catalytic subunit gamma)
- PPP1R2 (protein phosphatase 1 regulatory inhibitor subunit 2)
- PPP1R2B (PPP1R2 family member B)
- PRKCA (protein kinase C alpha)
- PRKCD (protein kinase C delta)
- PRKDC (protein kinase, DNA-activated, catalytic subunit)
- PRLR (prolactin receptor)
- PRUNE1 (prune exopolyphosphatase 1)
- PSEN1 (presenilin 1)
- PTH1R (parathyroid hormone 1 receptor)
- PTHLH (parathyroid hormone like hormone)
- PTPA (protein phosphatase 2 phosphatase activator)
- RBM38 (RNA binding motif protein 38)
- RPS6KB1 (ribosomal protein S6 kinase B1)
- SCD (stearoyl-CoA desaturase)
- SCN8A (sodium voltage-gated channel alpha subunit 8)
- SGK1 (serum/glucocorticoid regulated kinase 1)
- SLC9A3 (solute carrier family 9 member A3)
- SNAI1 (snail family transcriptional repressor 1)
- TF (transferrin)
- TGFB1 (transforming growth factor beta 1)
- TMSB4X (thymosin beta 4 X-linked)
- TNFSF10 (TNF superfamily member 10)
- TP53 (tumor protein p53)
- TPPP (tubulin polymerization promoting protein)
- ULK1 (unc-51 like autophagy activating kinase 1)
- USP28 (ubiquitin specific peptidase 28)
- XIAP (X-linked inhibitor of apoptosis)

Set: gsk3
